Organism: Macaca mulatta
Source: Gene Ontology annotations
Aspect: biological process
Evidence codes: IBA biological aspect of ancestor; IEA electronic annotation

Genes annotated directly (3):
- JPT2 (Jupiter microtubule associated homolog 2): involved in, IEA
- TPCN1 (two pore segment channel 1): involved in, IEA
- TPCN2 (two pore segment channel 2): involved in, IBA; IEA

Further genes annotated to more specific terms (5):
PIKFYVE EPS15 CTSL CAV2 SIGLEC1

GO term: endocytosis involved in viral entry into host cell
Any endocytosis that is involved in the uptake of a virus into a host cell.
Identifier: GO:0075509
Synonyms: viral penetration via endocytosis followed by endosome disruption; virus endocytosis by host
Parent terms: is a symbiont entry into host cell
Child terms with annotated genes: receptor-mediated endocytosis of virus by host cell (6)
